Organism: Homo sapiens
Source: Harmonizome dataset HMDB Metabolites of Enzymes
Set type: metabolite
Association: protein-metabolite associations by manual literature curation
Measurement: association by literature curation

Genes (34):
- PNLIPRP1 (pancreatic lipase related protein 1)
- APOC3 (apolipoprotein C3)
- LIPE (lipase E, hormone sensitive type)
- CES1 (carboxylesterase 1)
- PLB1 (phospholipase B1)
- MTTP (microsomal triglyceride transfer protein)
- LIPG (lipase G, endothelial type)
- MOGAT2 (monoacylglycerol O-acyltransferase 2)
- CETP (cholesteryl ester transfer protein)
- CD36 (CD36 molecule (CD36 blood group))
- APOA1 (apolipoprotein A1)
- PNLIPRP2 (pancreatic lipase related protein 2 (gene/pseudogene))
- CPT2 (carnitine palmitoyltransferase 2)
- CPT1B (carnitine palmitoyltransferase 1B)
- MOGAT3 (monoacylglycerol O-acyltransferase 3)
- SLC27A1 (solute carrier family 27 member 1)
- APOA4 (apolipoprotein A4)
- DGAT2 (diacylglycerol O-acyltransferase 2)
- APOA5 (apolipoprotein A5)
- P4HB (prolyl 4-hydroxylase subunit beta)
- MGLL (monoglyceride lipase)
- MOGAT1 (monoacylglycerol O-acyltransferase 1)
- PNPLA4 (patatin like domain 4, phospholipase and triacylglycerol lipase)
- PNPLA3 (patatin like domain 3, 1-acylglycerol-3-phosphate O-acyltransferase)
- APOE (apolipoprotein E)
- LPL (lipoprotein lipase)
- PNLIP (pancreatic lipase)
- LIPF (lipase F, gastric type)
- DGAT1 (diacylglycerol O-acyltransferase 1)
- APOB (apolipoprotein B)
- LIPC (lipase C, hepatic type)
- LIPA (lipase A, lysosomal acid type)
- CPT1A (carnitine palmitoyltransferase 1A)
- CEL (carboxyl ester lipase)

Set: TG(22:4(7Z,10Z,13Z,16Z)/16:1(9Z)/20:5(5Z,8Z,11Z,14Z,17Z))
Link: http://www.hmdb.ca/metabolites/HMDB54717
